regulation of megakaryocyte differentiation
Homo sapiens, Harmonizome dataset GO Biological Process Annotations 2015

Any process that modulates the frequency, rate or extent of megakaryocyte differentiation. (Gene Ontology, GO_0045652)

Link: http://amigo.geneontology.org/amigo/term/GO:0045652
Set type: biological process

Genes (15):
- ZNF16 (zinc finger protein 16)
- SCIN (scinderin)
- PRMT1 (protein arginine methyltransferase 1)
- CIB1 (calcium and integrin binding 1)
- MEF2C (myocyte enhancer factor 2C)
- TESC (tescalcin)
- PF4 (platelet factor 4)
- GATA2 (GATA binding protein 2)
- L3MBTL1 (L3MBTL histone methyl-lysine binding protein 1)
- HMGB2 (high mobility group box 2)
- THPO (thrombopoietin)
- KDM1A (lysine demethylase 1A)
- RCOR1 (REST corepressor 1)
- RAB7B (RAB7B, member RAS oncogene family)
- GABPA (GA binding protein transcription factor subunit alpha)
